Transcription factor: POU5F1B (POU class 5 homeobox 1B)
Species: Homo sapiens
Database: ChEA3 tissue library, lung
Content: genes co-expressed with the factor in samples of this tissue

Co-expressed genes (300):
SCRG1, AC007040.11, NPFFR1, XKR4, CICP27, ZNF557, SLC26A8, SLC2A5, CA5A, SRARP, PDE6A, ZNF568, CRX, OLA1P3, WNT9B, ZNF483, TPRXL, LRRC2, MAS1, ZNF285, PDZD7, ACSM2B, DIRAS2, SLC36A3, CTD-2521M24.4,
CACNA1E, CRPPA, CFAP92, KCNJ14, CLLU1, NANOG, FRMD1, ATP1B4, RP11-15G8.1, SLC24A2, LYRM7, STPG1, ZBTB25, YWHAQP5, ZNF506, RP11-307A17.2, NUBPL, RP11-169L17.3, SCLY, LGI1, MOGAT3, CFAP107, CNGB1, ZNF200, RP11-229P13.2,
KIR3DX1, FAM106A, ZNF527, ZNF320, MYO15A, ZNF345, ZFP14, CFAP251, TPH2, RP11-551L14.4, PLEKHD1, TCEANC2, ZNF788P, TAF8, SPATA33, FBXO48, ABCC13, SLC51A, ZNF674, PRKN, LCN15, NLRP12, SLC15A1, RNFT2, CIROZ,
HRG, SLC36A2, MORN3, FAM135B, IGHVII-30-43, TMEM78, MGAT4C, CYB5R5, MTCO3P39, C8orf34, ZYG11A, KCNN2, LPAL2, FRRS1L, ZNF793, AC023491.2, C4orf36, MAGI2, OPRD1, EFCAB3, SIGLEC8, SLC6A20, MTO1, ASGR1, C1orf167,
ZNF396, SLC25A45, B3GALT1, FGF13, ZNF891, CTC-281F24.3, RP1-34L19.1, NKAP, FAR2P1, ZNF19, CREG2, FAM221A, ZNF419, GPALPP1, RP11-177B4.1, SHISA9, GOLGA8R, TRMT9B, RP11-111M22.2, HAMP, INO80C, PRR19, HECW1, ZBTB8B, FAAP24,
TMPRSS11BNL, TCAF2, CCDC171, ZNF385C, SPMIP5, RBMY2FP, KCNMB1, ZNF785, MOBP, KIF6, ZNF493, ACSF3, HYKK, TUBGCP4, ZNF234, STRC, MYH7B, RAD51D, RP11-484L7.1, ZNF716, MMS22L, ZNF549, GPR37L1, RPS6KA5, FAM186A,
COL19A1, MYCBPAP, ACSL6, SLC7A14, KIN, SLC52A1, GSTO2, SLC24A4, ABHD1, SFXN2, ZNF667, ZKSCAN3, NOS1, TMEM266, TSLIG3C, EYS, KIAA2012, CFAP97D1, ZNF835, CPN2, GRID2, EFCAB11, BDH1, SLC5A12, GPR83,
ABHD12B, AC156455.2, ZDHHC15, POM121L7P, CORIN, CTD-2554C21.2, UTS2B, TPTE2P2, ZNF169, LRRTM4, LRTM3, NBEAP1, SKA1, RP11-386I23.1, AS3MT, SLC25A16, RBM22P2, RILPL1, RP11-809N15.3, TCEANC, CCDC30, SYCP1, AC008132.13, RP11-10O17.1, DNM1P46,
LPA, DGKE, KCNB1, ZNF850, DISP2, NDE1P2, HINFP, RDH16, GSG1, SLC14A2, SHC4, RPLP0P2, AC074019.2, PROSER3, RNASE10, METTL21A, LCA5L, ALG14, WDR97, MYOM3, ZFP42, CEP43, RPS2P48, CSF2RA, MROH7,
WHAMMP3, CHEK2, CCDC122, ABRAXAS1, ATXN3, HNRNPA1P54, NDST3, LINC00933, NOS2P3, ZNF670-ZNF695, REXO1L6P, PKNOX1, C2orf92, AC004824.1, AC004824.2, MYLK3, FAM47E, ASB3, SLC35E3, A1BG, TMEM68, TRIM72, RP11-308D16.2, RP11-503N18.5, PIWIL3,
NIBAN3, LAMB4, C2orf81, HAUS2, SLC13A5, CDH12, RHD, PIGP, CES3, AP002962.1, ANKRD30BP2, AC010287.1, MYT1L, ZNF225, RP11-536C10.3, XPNPEP3, LA16C-431H6.6, RBFOX3, CTD-2547L16.3, RP11-624J6.2, RP1L1, ZNF383, AP3B2, MCF2L2, C2orf80,
KLHL33, CHRNA7, TBC1D32, POTEM, AC008072.1, ABCA9, GUSBP3, MPP4, ASPA, ZNF713, CACNB4, LRRC19, GALR1, IBA57, GABRG3, LURAP1, NOG, ZNF519, CYP3A4, ADCY2, RPS3AP49, FAM9C, HELB, RP11-153M7.3, LDHAL6CP
